Gene list: positive regulation of GTPase activity (GO:0043547)
Species: Saccharomyces cerevisiae
Database: YeastEnrichr library GO Biological Process 2018
Set type: genes annotated to a Gene Ontology biological process

Genes (27):
CCZ1, IML1, LST4, MON1, BUD3, ROM2, MSB3, GYP1, GTR2, BUB2, LST7, BAG7, GYP6, IRA1, ROM1, CDC5, MSB4, SEC13, MRS6, GYP7, SED4, MDR1, BEM4, SAC7, IRA2,
GYP5, LRG1
